Organism: Homo sapiens
Source: Harmonizome dataset Pathway Commons Protein-Protein Interactions
Set type: interacting protein
Association: protein-protein associations from low-throughput or high-throughput protein-protein interaction data
Measurement: association by data aggregation

Genes (1309):
EXOSC6, CPNE3, RNF2, NIPBL, TNFAIP2, TTI1, YKT6, NAT10, RBM45, VPS28, TSC1, SCAF8, TNK1, VRK1, RPS18, SCRIB, SNRNP40, ARL15, GOLGB1, TUBB4A, PPM1B, VAPB, ARL5A, NCAPG, SFT2D2,
TRRAP, LAS1L, GNA14, SMARCD1, PLEKHF2, CDK5, HADHB, YWHAE, TOP2A, VPS33B, PSMC2, KIFBP, EWSR1, ERBIN, VPS37B, RANBP2, MYO6, TTC19, LANCL1, MYOF, ARGLU1, TNFAIP8, SNW1, NELFB, HNRNPA3,
OLA1, DDX52, IPO7, LRBA, STX4, TMPO, LMNA, BAIAP2, PLOD3, EXOSC10, COPB2, HNRNPM, MAP2K2, GOLGA2, CTTN, AKAP8L, PRKDC, PTK2B, VASP, EXOC4, PUM1, PLEK2, RUFY1, EEF1A1, RNF32-DT,
CPSF3, RHOT2, SF3B1, RBM15, DSP, RAB43, BCR, CHD4, PICALM, NDUFA8, RPLP0, BTRC, CCT5, ORC2, SMARCC1, FUS, TLN2, UTRN, ARID1A, CDC20, SRP19, TELO2, PSMB4, SNX13, TUBA1C,
COG3, SNTB2, ASS1, GLMN, CSK, OSBP, GATAD2B, TUBG1, ETF1, UBE2N, EEF1G, DDX19A, RHOA, SPC25, PCYOX1, SRRM1, INTS6, GRTP1, SIGMAR1, RCOR1, DGKQ, PICK1, CIB1, PDCD4, RBM39,
EIF4A1, ZFPL1, MED4, RPLP2, CTNND1, SCO2, YY1, VTA1, MAD2L1, SEC22B, RBM17, INTS13, MAD1L1, SPTAN1, ATP6V1E1, CHD8, EXOC7, GNB3, HDAC2, PSEN1, LDLRAP1, ACTB, TOX4, STX18, METTL18,
CUL1, CTNNA1, SKP1, CISD2, ARF4, PAK4, VPS29, ATR, DNAJC13, YLPM1, LYN, KHDRBS1, RAB35, XPO4, SHD, KIF4A, TXLNA, GOLT1B, TPR, UMPS, SH3GL2, WDR77, PMF1, PELO, SNRPA,
LGALS3BP, SIN3A, PSMA1, BLOC1S1, RPS13, GBF1, PCF11, PLK1, VPS45, DDX41, DDX3X, KPNA4, AP3B1, WLS, GNA11, DMAP1, CDIPT, HSPA9, VPS51, CAB39, UBC, HSPA5, CCDC138, ZNF281, MRE11,
MAPK8, ARHGEF26, HECW2, ABCF3, ANKFY1, XPO5, ACTR2, USP48, AKAP9, ERGIC1, MYC, ARFIP1, PARVB, ATP2A2, TAF12, PRICKLE3, GCDH, ACTR1A, SMARCA2, PKP3, SGK3, DNAJB6, PRP4K, SNRPB2, MAGEE2,
RIF1, PABPN1, VPS26A, SND1, CTSA, PSMA4, KANSL1, MORF4L1, MDN1, XRCC5, COG4, ATG3, CEP72, VAMP3, BRD7, CDK1, TRIM21, XRN2, TJP2, PUF60, MTA3, NR2F6, ITPK1, EIF4ENIF1, CDC5L,
KLC1, NAGLU, MSH3, SNRNP70, EIF2S1, SEC61B, GOLIM4, RPS19, PELP1, CCT6A, NBN, DNM2, USO1, TANC2, HAUS7, FEN1, XRN1, CDKN2AIP, STX5, TUBB3, DNM1L, SPEN, PRKAR2A, UBE3C, FBXW7,
PFKM, CHMP6, WAPL, SNX2, SYMPK, WIZ, MED12L, CPSF4, FIP1L1, NEK9, TNPO1, CCT2, FGD4, ELP1, RALB, DDX19B, HIC2, SQOR, STXBP3, TTC27, PKN2, STXBP2, EIF3E, NCOR1, SNAPIN,
RNH1, NAPA, CHEK1, IPO9, SELENBP1, RPL13, TUBGCP3, HAUS1, FYTTD1, ERCC3, CPSF1, PTPN1, MYO5C, ILK, EFTUD2, MAPKAP1, HNRNPR, RALY, HNRNPF, KIF21A, CDC42, RAB1B, PSMD11, BRIX1, PCNT,
DOP1B, DPM1, USP47, GPS2, BZW1, SREK1, ACAP2, TAP2, SNRPD3, CLPX, OAT, TMOD3, PTGES2, HGS, NDUFA5, HSPB1, PGAM5, STX7, SNTB1, ATP5F1C, RIN1, RPL19, CPLX1, PAXIP1, SUPV3L1,
STK39, XPO7, ANLN, FHOD1, FNBP1L, ILF3, CHP1, WASH2P, PCTP, PDLIM7, SRRM2, MRPS22, BRD2, MELK, SH2D3A, TUBA3E, NEK6, ATP6V1H, SETX, EIF3H, TUBB1, TUBGCP6, XPO6, TUFM, NSUN2,
LONP1, EPB41L2, G3BP2, BCAP31, SMC3, MAPK1, ACIN1, MARS1, MAGED2, HASPIN, XPO1, SCYL1, CPSF7, ACOT8, SH3BP1, APC, SH3GLB2, NOP56, BRD4, PSMD3, MOB1B, MAPK13, GCN1, UBE2M, PTBP2,
WASHC5, SARS1, CLPB, MATR3, GTF3C3, SMARCA5, DNAJA1, CSTF3, DRG1, MIA3, PSMA7, DDX46, SF3A2, DYNC1LI2, PRPF8, SMAD4, DEPDC7, CDC27, RBM14, LSG1, EIF2S3, RAB5B, HIP1R, IRF9, HTATSF1,
RPL4, SLC25A13, RPN1, GOLGA7, ARHGEF1, BLM, EIF4A3, ARAP3, DHX8, FBXW8, AP2B1, HSPA6, BTAF1, DYNLL1, TUBA1A, TUBB4B, EPB41L3, POLR3E, RNF130, HELLS, MAPK3, UNC93B1, KTI12, SEPTIN8, PDZD8,
VPS39, TUBB, TUBG2, EXPH5, RAD50, ELMO3, PSMB3, TNRC6A, GOSR1, SNAP29, KLC2, HIVEP2, IPO13, BCL7C, SF3B2, GOPC, GSK3B, TAF5L, PBRM1, EEFSEC, SLC30A9, RFC4, SCAMP1, TAOK3, NUF2,
HNRNPD, IK, PHLDA3, MRPS34, RARS1, RFX5, SNX14, VPS52, PSMD12, RNF17, MICOS10, ARL8B, SNX1, TRMT1L, NCOR2, TTK, EHMT1, PSMC5, EIF3L, THAP1, PWP1, TSG101, RB1, PSMD1, TUBA1B,
LRRC1, RPL22, RPS6KA5, RBM10, RXRB, SNX17, UNK, YBX3, EIF3I, KRT79, SERPINB4, TBC1D10B, BID, HDAC6, RAB20, NUDC, EPPK1, XPOT, BUB1, GANAB, RAB8A, ALDH18A1, NF1, MTA2, PSTPIP2,
VPS25, HSP90AA1, HTT, OSBPL3, BNIP1, METTL21C, RAB5A, KIF27, DOCK8, CARD10, MCM2, RAB9A, UCHL5, UBE2Q1, GTF2I, SMARCAD1, GAPDH, SEC31B, SNAPC4, NELFCD, EIF3G, GTF3C1, SF3B3, SRSF1, FIG4,
CNTROB, ARAF, NR2C2, RIOK1, SNX15, HDAC1, RBBP5, CWC15, TGFBRAP1, FERMT1, LUC7L2, GTF3C4, SMARCB1, CDK9, EIF2S2, DDX17, GTPBP4, HBS1L, ERBB3, NDUFS1, SRSF2, STX17, DYNLRB1, COPZ1, SCAMP3,
RUVBL2, HOOK2, ANXA6, DOCK5, KIF7, IRAK1, EMD, BRD8, PUM2, ARL2, WDFY1, STAT3, RFC3, EPB41L5, SNRPE, TPX2, AQR, SMARCE1, DDX1, THRAP3, RSU1, MTREX, TRAPPC3, CAPG, RPP30,
ORC3, ARF5, STAB1, HNRNPK, SNX6, GPRC5A, AP2A1, RPS20, CLINT1, AP1B1, HNRNPA2B1, MZT1, AKAP8, EPHB2, MBD3, CCT4, CEP170, LAMP1, IDH3B, NDUFS2, TBC1D1, HSP90B1, COPS5, RHOF, RANBP1,
CSE1L, KIRREL1, KNL1, GOLPH3, FANCI, PSMA2, RRAS2, HOOK1, PITPNM1, DYNC1I2, ARL6IP1, FBL, KIF5B, SEC16A, ACTL6A, TRIP12, ERCC6L, DIDO1, LMO7, RPL11, RAB1A, KEAP1, DCTN1, ACSF2, PSMD13,
HUWE1, KMT2D, PSME4, STAG1, PPFIA1, NCAPH, SRSF7, RNGTT, KPNA1, ATRX, IDH3G, MTOR, FUBP3, EIF5B, POLD1, BCLAF1, ARHGAP17, MLKL, SLIT2, U2SURP, NKIRAS2, PPM1D, SACM1L, PCM1, SRP68,
ABI1, MAPKAPK2, CHD7, C1QBP, ATP1A1, CHD3, NRDC, MYBBP1A, ATAD3A, CDC42SE2, SMCHD1, CCT7, VIM, RPS6KB2, SAV1, ATM, STAT1, INTS1, TCP1, FLII, RBBP7, UPF1, SHOC2, FGD3, GEMIN4,
SNUPN, SNRNP200, RAF1, MSH2, PDS5B, RPS6KA3, COPS6, RANGAP1, PTPN6, RFC2, EIF3B, ROCK2, CLASP1, NEDD1, PLEKHA1, DIAPH1, SEPTIN2, COG5, HDLBP, HSPD1, RAP2B, TOP1, WDR5, GATAD2A, HLA-B,
SYNJ2BP, ERLIN2, VPS36, HNRNPC, LRPPRC, MCM7, MYO15B, CCN1, SCAMP2, KIAA0753, RBBP4, SNX9, PKP4, POLR2B, TAP1, SCYL2, EHD1, SCAMP4, ELAVL1, ALDH1B1, NEXN, HSP90AB1, DUSP3, JAK1, CSNK2A2,
GNAQ, DPF2, SUCLG1, PPP2R1A, PSMC4, SEL1L, PSMB5, DDX39B, RPS3, RPL23A, AP1S1, ANAPC1, LATS2, ADRM1, CDC42BPG, PLIN3, DHX15, ADNP, DDX23, NAAA, MZT2A, HSPA1B, LENG9, PHGDH, NRAS,
PTPN14, OSBPL8, CDK11A, KNTC1, UBN1, RPN2, COPS3, PAK1, NDUFS3, CNOT10, EBNA1BP2, STX3, ARF6, APBB1IP, MISP, CHERP, GPRASP2, IPO4, CAPZA1, GTF3C2, SNRPD1, ETV6, RAVER1, NCSTN, GNAS,
SEH1L, PSAP, CPSF2, CHTF18, DDX6, PRKAA1, PSMD2, MACF1, SEC23B, SEC61A1, RAB2A, SART1, HNRNPA1, DIMT1, UBL4A, ARFRP1, WDR18, TLN1, INTS8, GOLPH3L, DOCK2, RAB13, TARDBP, RAB25, VPS18,
YWHAQ, IQGAP1, SNAP23, PHKA1, ERCC1, PSMC6, ZW10, TBC1D17, PRKAB1, ATP6V1C2, RAB21, MON2, PPT1, SPTLC1, AP2M1, RPL12, PURA, ATP6V1A, RIC8A, ERGIC2, NF2, SCARB2, STAT5B, SEPTIN10, HIGD1A,
PDS5A, STX12, SF3A3, PLEC, YWHAB, STAM, ANXA9, STOML2, RAB7A, RAD18, COPE, AP2A2, KLC4, CHD1L, UBE2S, STAT6, RHEB, DDX20, NUP37, MZT2B, SQSTM1, EIF4G2, NACC1, TUBGCP5, RRAS,
POLR1C, TUBB2A, PSMC1, NFIC, LRRC47, DYNC1H1, RPL8, SUMO2, MAP1S, NSUN5, ARAP1, IDH3A, PSMC3, RMND1, POLE, PRPF40A, NCAPD2, SNX7, BUB3, TIAL1, TRUB1, OFD1, RING1, FASN, NUDT21,
GULP1, AP3S1, EXOC2, REPS1, SMC2, MAP7, CDK12, API5, HNRNPH1, ARHGAP1, SFPQ, ERAL1, SMC4, AURKB, YTHDC2, CDC34, EIF2B4, POGZ, RAE1, UNC45A, INTS3, SRP72, SENP3, PSMA5, NRG1,
INTS12, SUGT1, ARFGEF2, IQGAP3, STAT5A, DDB1, GALC, TBC1D9B, EIF4A2, STK24, SEPTIN9, HSPH1, RACGAP1, GDI2, NME7, PDCD6IP, LIMS1, TRAP1, CNOT1, AGK, SEC23A, PHKA2, DDX47, RPS25, TUBA4A,
RBMX, CDC16, FAF1, CDKN2A, ANAPC7, DDX5, MSH6, NUP153, PNN, AIFM1, HIRA, ABCB7, KIF2C, PIBF1, ECSIT, DOCK1, HNRNPA0, WRNIP1, THOC1, CDC42BPB, TUBGCP4, BLOC1S4, AP3D1, H2BC13, SNX4,
RABL2A, PATJ, PSMD4, KPNB1, GMPS, TAOK1, YEATS4, EXOC3, GSDME, GTF3C5, IGF2BP2, TMED1, BCAS2, SDF4, VPS35, PTBP1, RFC5, PPP6C, CLASP2, NOLC1, SUPT16H, BIN1, CDC25A, MVB12A, PSMB1,
PRPF19, OGT, ARHGAP8, PITPNA, SHROOM3, VAC14, SEPTIN7, RAD21, ROCK1, PABPC1, FBXW11, RBX1, RAC1, WDFY3, GBA1, BUB1B, IGF2BP1, SNX3, CNOT12, LRRC40, NAPG, AHNAK, BLOC1S2, MOSPD2, VPS11,
NONO, CDK3, TAF15, ANXA11, PRPF3, PTP4A1, CKAP5, ILF2, RAP1A, ZWILCH, ZC3HC1, ZNF121, IQGAP2, BABAM1, STK4, ATP6V1B2, NUCLEOLIN, HLTF, UBR2, NSF, RPL36, SEPTIN11, SPTBN1, EXOC5, ECT2,
HAX1, HAUS3, CNOT3, VCP, CCNT1, KDM1A, HIP1, TRIM28, POLR3D, CCT3, EXOC8, POLR2A, DIAPH3, HSPA12A, RALA, CDC23, DYNC1LI1, MLH1, USE1, TBC1D15, UBA5, AFG2A, SFI1, POLR2E, MORF4L2,
ANXA7, HACL2, BZW2, ARHGEF10L, IPO5, DDX42, STEAP3, USP9X, EIF2D, SSR4, NUP93, CPEB4, STAG2, DDX39A, SH3GLB1, CDC73, RAB3GAP2, MAP2K4, SCFD2, MPP2, EDC4, USP10, UPF2, LAMP2, PHLDA2,
MARK2, KPNA2, SMAD2, LIN7C, MYO9A, SNX8, SNX5, MOGS, MED12, PCBP1, PARP1, ATP6V0C, USP24, CALM1, ZNF326, IST1, RPL31, SRSF6, ZBTB7C, RINT1, PARP4, RUVBL1, SH3KBP1, P4HA1, ENAH,
UBB, SEC31A, TRAPPC4, PPP1CA, RHOG, CLN5, SMARCC2, TBL1XR1, SLC25A11, NDC80, DHX9, NIBAN2, TRIP13, GEMIN6, RBM7, RPL24, RAP1GDS1, APPL2, SSUH2, SLC25A12, CLP1, ATP5MF, CLTA, ARHGEF2, RPL3,
SHC1, MED16, RPS6KA1, ARHGAP18, NR2F2, RFX1, RHOT1, PLRG1, ARL1, EGFR, TM9SF1, TBC1D4, SNF8, HSPA8, CCT8, NFKB2, METTL13, MVP, PLA2G4A, CCNB1, CLCN7, TAF9, SF3B4, URGCP, ATP6V1D,
CUX1, ABCF1, CDK5RAP2, PCBP2, GSPT1, SEC24C, COPS4, LAMTOR3, SYNCRIP, EXOC1, GTPBP1, THOC2, BORA, VPS33A, ZNF638, NUP107, DPP4, AASS, PTBP3, PRKAG1, HELZ, SYK, PARVA, SRSF3, PPP2R2A,
DTNBP1, RPL7A, DDX21, BAZ1A, STK38, SUN2, ETFA, SUMO1, CEP85, PIK3R1, CAND1, ANAPC2, PTPN9, TRAPPC5, OSBPL11, IRS4, PRCC, PPP2R1B, STK3, CSNK1D, SRSF4, GOSR2, GADD45GIP1, FANCD2, MYO9B,
EPS8L2, COPB1, TNRC6B, SEC61G, SNRPA1, PSMA3, MAP2K3, NPM1, AURKA, PRPF4, OXSR1, LRWD1, MMS19, SMN2, SNX27, DNAJA2, SNX12, RPS14, NYNRIN, CALR, SRP54, NEU1, COPA, WASHC4, ABR,
CASK, TWF1, PTK2, ELF2, AMOT, AP3M1, EP400, COPG1, CAPNS1, NUP155, RPS6KA4, DTYMK, EHD4, SMC1A, ARCN1, HNRNPU, PRKACA, SRSF5, MAX, BAG2, AFG2B, TAGLN2, PIK3R4, FUBP1, GAPVD1,
SLC25A1, GM2A, VPS16, WDR33, ARFGEF1, KIF11, MYH9, RAB18, USP39, COPG2, DCTN2, ALG13, DNAJA3, RBM4, XRCC6, VAPA, U2AF2, SRSF11, MAP2K7, CEPT1, STARD7, YIF1A, PRPF6, RTCB, EXOC6,
NUP133, HNRNPAB, LEMD3, PACSIN2, U2AF1, MAPK14, HIVEP1, PFKP, SF3A1

Gene set: TUBGCP2
tubulin, gamma complex associated protein 2.  (NCBI Entrez Gene Database, 10844)
Link: http://www.ncbi.nlm.nih.gov/gene/10844
